Organism: Drosophila melanogaster
Source: FlyBase phenotype annotations (phenotypic class, or the anatomical structure affected)

Genes whose perturbation gives this phenotype (2):
- Sema2a (Semaphorin 2a): Sema2a<ex59> PMID:9604933; Sema2a<03474> PMID:9604933; Sema2a<03021> PMID:9604933
- mod(mdg4) (modifier of mdg4): mod(mdg4)<bpdEX1> PMID:10363916

Phenotype: abdominal ventral longitudinal muscle 3
